# peptidyl-glutamate ADP-deribosylation

Organism: Bos taurus
Source: Gene Ontology annotations
Aspect: biological process
Evidence codes: IEA electronic annotation; ISS sequence or structural similarity

The removal of ADP-ribose from ADP-ribosylglutamate.

Genes annotated directly (3):
- MACROD1 (mono-ADP ribosylhydrolase 1): involved in, ISS
- MACROD2 (mono-ADP ribosylhydrolase 2): involved in, IEA
- OARD1 (O-acyl-ADP-ribose deacylase 1): involved in, ISS; IEA

Identifier: GO:0140291
Parent terms: is a protein de-ADP-ribosylation
